microRNA set: strand invasion (GO:0042148)
Species: Mus musculus
Database: miEAA, GO Annotations indirect mature

microRNAs (47):
- mmu-miR-132-3p
- mmu-miR-3059-5p
- mmu-miR-10b-5p
- mmu-miR-328-3p
- mmu-miR-743b-3p
- mmu-miR-297b-3p
- mmu-miR-181a-5p
- mmu-miR-495-3p
- mmu-miR-1896
- mmu-miR-181c-5p
- mmu-miR-466n-3p
- mmu-miR-10a-5p
- mmu-miR-181d-5p
- mmu-miR-292a-5p
- mmu-miR-3089-5p
- mmu-miR-1264-3p
- mmu-miR-212-3p
- mmu-miR-669m-3p
- mmu-miR-467g
- mmu-miR-3082-5p
- mmu-miR-3085-3p
- mmu-miR-290a-5p
- mmu-miR-3110-5p
- mmu-miR-339-5p
- mmu-miR-1192
- mmu-miR-543-3p
- mmu-miR-5125
- mmu-miR-181b-5p
- mmu-miR-5135
- mmu-miR-362-3p
- mmu-miR-329-3p
- mmu-miR-139-5p
- mmu-miR-466d-3p
- mmu-miR-1195
- mmu-miR-582-3p
- mmu-miR-743a-3p
- mmu-miR-337-3p
- mmu-miR-466i-3p
- mmu-miR-669f-3p
- mmu-miR-466a-3p
- mmu-miR-3073a-5p
- mmu-miR-759
- mmu-miR-3064-5p
- mmu-miR-3473c
- mmu-miR-466e-3p
- mmu-miR-665-3p
- mmu-miR-804
